UAGCUCU
Gallus gallus, miEAA, miRBase Seed family mature

microRNAs (2):
- gga-miR-458b-3p
- gga-miR-458a-3p
